# ZDHHC22

Organism: Homo sapiens
Source: miEAA, NPInter mature

microRNAs (7):
- hsa-miR-29a-3p
- hsa-miR-3126-3p
- hsa-miR-3128
- hsa-miR-3180-3p
- hsa-miR-762
- hsa-miR-875-3p
- hsa-miR-92a-1-5p
